Organism: Mus musculus
Source: Enrichr library MGI Mammalian Phenotype Level 4 2024
Set type: genes associated with a phenotype
Resource: http://www.informatics.jax.org/

Genes (54):
- Agpat1 (1-acylglycerol-3-phosphate O-acyltransferase 1)
- Arid1b (AT-rich interaction domain 1B)
- Cdo1 (cysteine dioxygenase 1, cytosolic)
- Col6a1 (collagen, type VI, alpha 1)
- Drd2 (dopamine receptor D2)
- Duox2 (dual oxidase 2)
- Ercc1 (excision repair cross-complementing rodent repair deficiency, complementation group 1)
- Esr1 (estrogen receptor 1 (alpha))
- Fgf21 (fibroblast growth factor 21)
- Foxl2 (forkhead box L2)
- Fto (FTO alpha-ketoglutarate dependent dioxygenase)
- Galc (galactosylceramidase)
- Ghr (growth hormone receptor)
- Ghrh (growth hormone releasing hormone)
- Ghrhr (growth hormone releasing hormone receptor)
- Ghsr (growth hormone secretagogue receptor)
- Gper1 (G protein-coupled estrogen receptor 1)
- GULOP
- Hnf1a (HNF1 homeobox A)
- Htr2c (5-hydroxytryptamine (serotonin) receptor 2C)
- Igf1 (insulin-like growth factor 1)
- Kdm3b (KDM3B lysine (K)-specific demethylase 3B)
- Lhx3 (LIM homeobox protein 3)
- Mark2 (MAP/microtubule affinity regulating kinase 2)
- Mbd5 (methyl-CpG binding domain protein 5)
- Mex3c (mex3 RNA binding family member C)
- Mtor (mechanistic target of rapamycin kinase)
- Ncoa3 (nuclear receptor coactivator 3)
- Npy6r (neuropeptide Y receptor Y6)
- Opa3 (optic atrophy 3)
- Pdia6 (protein disulfide isomerase associated 6)
- Pdyn (prodynorphin)
- Ggt1 (gamma-glutamyltransferase 1)
- Phf6 (PHD finger protein 6)
- Pmm2 (phosphomannomutase 2)
- Pnpla7 (patatin-like phospholipase domain containing 7)
- Ptprs (protein tyrosine phosphatase receptor type S)
- Rasgrf1 (RAS protein-specific guanine nucleotide-releasing factor 1)
- Rims2 (regulating synaptic membrane exocytosis 2)
- Safb (scaffold attachment factor B)
- Sgta (small glutamine-rich tetratricopeptide repeat (TPR)-containing, alpha)
- Sirt6 (sirtuin 6)
- Slc13a1 (solute carrier family 13 (sodium/sulfate symporters), member 1)
- Slc39a14 (solute carrier family 39 (zinc transporter), member 14)
- Smpd3 (sphingomyelin phosphodiesterase 3, neutral)
- Socs2 (suppressor of cytokine signaling 2)
- Spr (sepiapterin reductase)
- Stat5b (signal transducer and activator of transcription 5B)
- Thra (thyroid hormone receptor alpha)
- Thrb (thyroid hormone receptor beta)
- Tph2 (tryptophan hydroxylase 2)
- Trp53 (transformation related protein 53)
- Tut4 (terminal uridylyl transferase 4)
- Zmpste24 (zinc metallopeptidase, STE24)

Set: Decreased Circulating Insulin-Like Growth Factor I Level MP:0004701
